microRNA set: U1 snRNP
Species: Homo sapiens
Database: miEAA, miRPathDB GO Cellular component mature

microRNAs (1):
hsa-miR-4743-5p
